ZFPM1 human tf ARCHS4 coexpression
Homo sapiens, Enrichr library ARCHS4 TFs Coexp

Set type: genes whose expression correlates most with the named gene across public RNA-seq samples
Resource: http://amp.pharm.mssm.edu/archs4

Genes (299):
ZBTB7B, FCHSD1, ABHD17A, CTBP1, HIRA, MZT2B, PRAC2, PGGHG, PCNX3, DUS1L, TAOK2, MLLT6, TRAPPC14, EMD, TMC8, GIGYF1, KLF2, RHOT2, MBD6, NUP210, PPIL2, PRKD2, KEL, PPDPF, TGFBR3L,
NATD1, ZNF628, FZR1, CIC, LMF2, MICALL2, PPAN-P2RY11, USP20, SF3A2, CSNK1G2, ZNF777, TYK2, TMUB1, PSD4, MBD3, TNRC18, ZAP70, CRTC2, DGKQ, PPAN, SETD1B, PPP1R9B, ZNF787, ARHGEF1, TSC22D4,
AXIN1, TSPAN17, UBAC1, SBF1, AL034550.1, TPSAB1, MAP2K2, PIK3R2, HDAC7, SPTB, PRR14, JADE2, TRABD, CYTH1, MAZ, CLCN7, DENND4B, RAB43, SIN3B, TAL1, ARHGAP45, MKNK2, PDCD1, PIM1, TRIM10,
BTG1P1, CDT1, SH3GLB2, PKLR, TEPSIN, SYVN1, LRCH4, ERFE, SYMPK, SREBF1, CARMIL2, MZF1, CBX4, CD6, ESPN, ARHGAP4, BTBD2, REPIN1, PITPNM1, KLF16, SCAF1, CHPF2, TPSD1, RPS8, HSF1,
TRAPPC10, JUND, ARHGDIA, SNRNP70, GAK, WASH6P, SLC6A9, FAM43B, PYCR2, GATAD2A, SIPA1, OSBP2, MXD4, SH3BP1, DOT1L, REXO1, MTHFR, NCOR2, SBNO2, WDR81, UBALD1, PKN1, SPTA1, PBX2, RNF187,
NELFB, FMNL1, RASAL3, CNOT3, PACS1, ZDHHC8, PTGDR2, AP5Z1, RP11-958N24.1, ULK1, HBG2, KDM4B, LENG8, FCMR, RNPEPL1, RNF44, STAT6, RANBP10, CTU1, PTPN23, AHSP, U2AF2, HDAC10, KMT2B, SLC2A4RG,
KLF13, CHD3, TESC, LDB1, TUBGCP6, DAZAP1, RNF166, ERF, UBALD2, EPOR, KDM6B, MAPKAPK2, MED15, RAVER1, DCAF15, MTA1, POLRMT, OGFR, PRR12, ZNF598, RBM38, RPL28, RUNX3, ANK1, NBEAL2,
PARP10, WDTC1, EML3, MED25, SETD1A, DGKZ, MAN2A2, PKD1P1, TGFB1, IRF2BP1, PPP6R1, UBTF, CUL9, HBBP1, MAP3K11, TCF3, RABL6, SLC38A10, IDUA, PIEZO1, TSPO2, CPSF1, FAM117A, FAM193B, CAPN15,
PIGQ, CD37, DENND1C, SUN2, DNM2, KCNH2, FBRSL1, SF1, ZNF768, PER1, SEPTIN9, ATP2A3, AKAP17A, CTDNEP1, BBC3, KDM5C, ZMIZ2, GLI4, PRR7, H1-10, GSK3A, ZNF276, INTS1, ECI1, INO80E,
MAP2K7, NDOR1, HMBS, RFNG, XAB2, E2F4, FBRS, TPSB2, PHF1, PRRC2A, EHBP1L1, NOP53, CLASRP, ATG2A, CSK, SSBP4, SMIM1, ZNF865, WASH7P, TMEM86B, TNK2, BLVRB, SCRIB, IL4R, ARRDC2,
GYPA, ABCA7, UNC13D, ATP13A1, STRN4, MIGA2, CCDC88C, GRK6, ITGAL, TMEM259, ZNF524, IRF3, CTDSP1, AKNA, RALGDS, EPB42, SRRM2, BCL9L, ANAPC2, SH2B1, D2HGDH, MOGS, JUNB, GNB2, PPP1R12C,
CCDC88B, RP11-1212A22.1, PITPNM2, NLRC5, EPN1, NPRL3, GRK2, TLE5, KMT2D, NFATC1, ZNF316, EVL, CD5, FAM53B, TMC6, TCF7, MARK2, RELA, USF2, SELENOO, GTPBP6, ATXN2L, CARD11, VPS51
